# Ovarian cancer

Organism: Homo sapiens
Source: Enrichr library Rare Diseases GeneRIF ARCHS4 Predictions
Set type: genes associated with a disease
Resource: https://www.ncbi.nlm.nih.gov/gene/about-generif

Genes (200):
ABCC1, ABL1, ACIN1, ACTN1, ACTN4, ADAM15, ADAM9, AKT1, AKT1S1, ANAPC2, ANKRD52, AP3D1, APH1A, ARHGEF11, ATP13A3, ATXN2L, B4GALT5, BAG6, BCL9L, BLTP2, CALR, CANT1, CANX, CAPN1, CAPN2,
CAPNS1, CARM1, CCAR2, CDC42BPB, CENPB, CERS2, CHMP4B, CHPF2, CLTC, CLUH, CMTR1, CNOT1, CNOT12, CNOT3, COPG1, CTNNA1, CTNND1, CYFIP1, DAG1, DHX37, DHX38, DLST, DNM2, DVL3, EEF2,
EIF3B, EIF4G1, EIF4H, ERF, ERGIC1, ESYT2, ETF1, FAM120A, FBXL19, FLII, FLNA, FLNB, FOSL2, FUBP3, GALNT2, GANAB, GATAD2A, GCN1, GIPC1, GNB2, GPR107, GRINA, GTF3C1, HCFC1, HDGF,
HDLBP, HIRA, HMGXB3, HNRNPL, HNRNPUL1, HUWE1, HYOU1, IER3, IGF2R, INCENP, INF2, INPPL1, INTS1, IPO7, IRAK1, ISY1-RAB43, ITPR3, KDM5C, KHSRP, KIFC1, KPNB1, LAMC1, LAMP1, LARP1, LASP1,
LMNA, LMNB1, LMNB2, LRRC59, MAPKAP1, MAPKAPK2, MGAT4B, MLEC, MMP14, MOGS, MYH9, MYO1C, MYO1E, MYO9B, MYOF, NACC1, NCOR2, NDST1, NECTIN2, NELFB, NFE2L1, NIBAN2, NOP9, NOTCH2, NPLOC4,
NUMA1, NUP153, OGFR, P4HB, PCNX3, PES1, PHRF1, PIEZO1, PIP5K1A, PKM, PLCB3, PLXNB2, POLR2A, PRKCSH, PRPF19, PRPF8, PRRC2A, PSMD3, PTBP1, PTPN1, RAB35, RAD23B, RPS6KA4, RRBP1, SART1,
SBNO2, SCAF1, SCRIB, SDF4, SEC16A, SEC61A1, SENP3, SEPTIN9, SHC1, SLC1A5, SLC39A7, SLC4A2, SLC7A1, SMARCD2, SMG5, SND1, SNX33, SNX9, STRN4, SUPT6H, SURF4, SZRD1, TAF15, TAOK2, TBC1D9B,
TCF20, TLN1, TM9SF3, TMEM63B, TNIP1, TPD52L2, TPM4, TRAF7, TRAPPC10, TRIM25, TRIM28, TRIP10, TRIP12, TRRAP, U2AF2, UBE2Z, UBE3C, UBR4, UPF1, VCP, WDR1, YKT6, ZC3H7B, ZDHHC5, ZFP91
